Gene list: Bethanechol
Species: Homo sapiens
Database: Harmonizome dataset HMDB Metabolites of Enzymes
Description: The carbamic acid ester of 2-methylcholine. A slowly hydrolysed muscarinic agonist with no nicotinic effects, it is used as its chloride salt to increase smooth muscle tone, as in the gastrointestinal tract following abdominal surgery, treatment of gastro-oesophageal reflux disease, and as an alternative to catheterisation in the treatment of non-obstructive urinary retention. (Chemical Entities of Biological Interest Ontology, CHEBI_3084)
Link: http://www.hmdb.ca/metabolites/HMDB15154
Set type: metabolite
Association: protein-metabolite associations by manual literature curation
Measurement: association by literature curation

Genes (1):
- CHRM2 (cholinergic receptor muscarinic 2)
